Organism: Nakaseomyces glabratus CBS 138
Source: Gene Ontology annotations
Aspect: biological process
Evidence codes: IEA electronic annotation

Genes annotated directly (1):
- CAGL0I05390g: acts upstream of or within, IEA

Further genes annotated to more specific terms (4):
SWI6, CAGL0H07535g, CAGL0K01815g, CAGL0K05643g

GO term: cell cycle G1/S phase transition
The cell cycle process by which a cell in G1 phase commits to S phase.
Identifier: GO:0044843
Parent terms: is a cell cycle phase transition
Child terms with annotated genes: G1/S transition of mitotic cell cycle (4)
